# GOBP_COMPLEMENT_DEPENDENT_CYTOTOXICITY

Organism: Homo sapiens
Source: MSigDB 2026.2.Hs, GO biological process

complement-dependent cytotoxicity

Members (10):
- CD55 (CD55 molecule (Cromer blood group))
- CD59 (CD59 molecule (CD59 blood group))
- CFH (complement factor H)
- CLU (clusterin)
- CR1 (complement C3b/C4b receptor 1 (Knops blood group))
- CR1L (complement C3b/C4b receptor 1 like)
- IGHG1 (immunoglobulin heavy constant gamma 1 (G1m marker))
- IL13 (interleukin 13)
- IL4 (interleukin 4)
- RAB27A (RAB27A, member RAS oncogene family)

Exact source: GO:0097278
